JARID2-20064375-MESC-MOUSE
Mus musculus (genes given as human orthologs), Harmonizome dataset ChEA Transcription Factor Binding Site Profiles

Study: PMID:20064375
Set type: transcription factor binding site profile
Association: gene-transcription factor binding site profile associations from low-throughput or high-throughput transcription factor functional studies
Measurement: association by data aggregation

Genes (1086):
LRRN4, RALYL, PDZRN3, SLC44A5, SIX3, ASTN2, ALX3, CACNA2D3, BCL2, ADAMTS19, NRG3, CXXC4, TPM1, ONECUT1, LHX2, IER5, CHST11, KL, PLXNA4, KIF26A, LEF1, RGS6, SOST, ADRA2A, FOXC1,
NKX2-6, JPH2, HCN4, COL8A2, CCR9, OSGIN1, HOXC11, HMX2, SIDT1, FOXQ1, CCDC92, LHX8, GRWD1, FOXD4, RAB11FIP4, HOXD9, PENK, SCN4B, HOXA5, PRTG, GBX2, AQP5, LRRK1, NKX2-3, GALNT6,
NPTXR, PELI2, PAX2, ADGRB2, KIR3DL2, PTF1A, HS3ST3B1, GABRA1, WRAP73, KIRREL3, TBC1D4, GFRA2, LORICRIN, CDH23, NKX2-2, CRHR1, ECEL1, CYP1B1, TMEFF2, GLIS1, DSCAM, FGF3, RUNX3, PCDHA3, CDK14,
PPP1R42, GABRA5, HOXA11-AS, HES5, TBX21, SLC60A1, SOX6, CHAT, CSMD1, DACH1, LYPD6B, SATB2, SLC22A23, NALF2, FOXB2, SH3PXD2A, CHRM3, PREX2, TMEM178A, CDKN1C, FOXA2, TGFB2, PRRT4, INSYN1, TMEM121B,
NR5A1, ADAMTS1, THRB, CACNG4, PCDHA7, GRM8, PAX6, ANK1, HOXC8, CBFA2T3, SOX18, CRABP1, TACSTD2, HOXD3, ZNF316, NSG1, PRDM12, GATA5, GJC2, SIX6, SOX9, PCDHAC1, SDK2, SFRP5, CDH13,
VSTM2B, DEAF1, FLT3, IGF2-AS, NR4A3, SLIT2, KIAA1549L, RASGRF1, TBC1D1, RASGEF1C, CHST2, KCND2, GJD3, L3MBTL3, BARHL1, SNAP91, PKDCC, ADCY1, BCL11A, MNX1, PDE8B, FRAS1, HECW2, SP5, VAX1,
CACNA2D1, SLC25A21, FAM163A, MECOM, HOXD10, FGF8, TNFAIP2, DMRTA2, NKX6-2, ANKRD33B, ZMIZ1, STXBP6, SIAH2, RAX, MCC, NECAB2, AMER2, AJAP1, ZNF467, IGFBP5, TLL1, ZNF703, TESC, ADCY6, TBC1D2,
PCDH19, KCNA3, CHST5, RELN, ANKRD63, GDNF, SOWAHD, VSX1, HOXA11, SGCZ, TMEM171, VWC2, PTH1R, DNAJC22, SAMD5, HOXA7, POU3F2, FAM217B, SLCO3A1, HOXB4, TSHZ3, FOXA1, ABTB2, PARP12, EMX1,
NHLH2, ASCL2, PCDH10, KCNK10, SIM1, ASPNAT, SLC35D3, SORCS1, GP5, HOXA10, LMX1B, TSPAN5, ERBB4, ST8SIA6, EVX2, HS6ST3, ISM1, HOXB3, DLX6, SARM1, KAZALD1, MFSD2A, PRDM16, ASIC2, PAPPA,
TMTC1, HOXD13, CEBPA, PLEKHA2, MFSD6, SLC2A13, CLSTN2, PFDN4, GFI1, SEMA3D, NETO1, APP, UNC5B, METAP1D, SYNDIG1L, NRL, EGR3, AGAP2, PDGFRA, NDNF, GSC2, P3H2, EPHA6, COBLL1, SOX7,
DIO3OS, HIC1, IKZF1, CBX4, ZHX2, SPTBN2, SCN8A, PKIB, ADGRL3, SYT12, EMILIN3, OTP, RPRML, ESRRB, PTHLH, HDGFL3, BMP6, PPM1L, RASD2, PARD3B, FAXC, HOXB8, FGFR3, DQX1, OCLN,
ESPN, SHISA6, WNT1, VAV3, HOXC5, ALDH1A2, RNF150, GATA2, IRX4, HOXB7, EYA4, EMX2OS, PANK4, FHDC1, SLC7A2, TLX1, FJX1, SLC30A3, SHE, SFRP1, CADPS2, MEIOC, IRX3, ANKRD44, CACNA1I,
B3GNT6, GABBR2, GALNT16, WNT2B, VOPP1, TWIST1, TMEM132E, GHSR, BHLHE22, ADCY7, KCNK13, ATP2B3, CBLN2, GALNT14, HS6ST2, HOXA6, AK5, EGR2, WSCD1, ZNF664, PPP2R2C, CNR1, CNIH3, CNNM1, TRIO,
FIBCD1, MEIS2, SLIT3, ADGRB1, PRKD1, DDN, NKX2-4, CBLN4, C2CD4D, GRID1, HOXD11, ADAMTS2, CHD3, HMX1, SOX17, IKZF3, GREM1, LYL1, ONECUT2, ISL1, MAN1C1, SLC6A20, MAFB, CBX8, FEZF2,
STK39, WNK2, SMARCD3, GRB10, FGF16, SLC9A2, WNT11, PKP1, CDH2, CABP7, HOXB6, PLXNC1, TBX2, PTPRD, GAD1, TANK, B3GAT2, FLT1, ZIC2, WNT10B, KCND3, ATP10A, SLC6A11, ADCY8, GSC,
TSHZ1, KLRG2, GDF6, APBA1, PGR, HOXA13, WNT10A, GSX1, LRRC75B, EFNA5, FOXL2, TBR1, SPATA24, PLCG2, DLX2, ADCYAP1R1, OTX1, DLK2, OSR2, MFHAS1, PCDH8, CHRNA4, ZNF503, FZD9, BHLHA9,
DLX1, CD83, RHOBTB1, IRX5, NRP1, HOMER2, NR2F2, GNAL, RSPO3, SP8, ZIC1, POU4F2, SOX1, BHLHE23, HOXB2, WSCD2, NFIX, PKNOX2, AFF3, ITPKB, NOL4, SCUBE2, CCDC177, COL19A1, LATS2,
NELL2, SOX21, PCDHA10, WT1, BMP7, LYSMD2, NTN4, PRMT8, MSX1, UGT8, MAP3K21, FOXE1, PPP1R9B, EBF3, TWIST2, SSTR1, MAN1A1, WNT5B, CAMK2B, PPM1H, PDE3A, CPNE2, FUT4, FBN2, OLIG1,
NFIA, KCTD8, DOC2B, KDR, OXTR, FOXD1, NYX, ATG9B, GLRB, BNC1, PRKG2, ADCY5, VASH2, FZD1, GRIN2A, GRIN2B, LFNG, PPP1R3D, LHX3, DLX6-AS1, IGSF21, INSM2, PCDHA8, DMBX1, RUNX1T1,
ZEB2, TAFA2, CRYBG1, TRNP1, TRIM47, CXCL12, FST, PLXND1, NBL1, CMSS1, MACROD1, TRHDE, ZNF423, PLS1, NEGR1, BARX2, AR, SPOCK1, PLCL2, PRSS12, TLX3, FAM181B, NHS, CACHD1, POU3F3,
NKX2-5, NEFH, HELT, SPHK1, FOXI3, HTRA4, MMP15, GATA6, NR4A2, TGFBR3, PAX8, GFRA1, GRIN2D, EPHA5, LINGO1, TNFSF11, RNF220, SLC39A8, ANKS1B, OSBP2, KCTD1, NKX1-2, ZBTB16, DNAJA4, SP9,
NES, BSX, NTNG2, DGKI, RASSF5, KCNC1, PTGER3, FGF9, CSF1, FFAR4, RSPO1, CACNB4, CDX1, AVPR1A, SFI1, NEUROG2, SNPH, SYT10, DHH, NTNG1, GALNT17, CRLF1, RTN4RL2, CFAP65, CA7,
SOBP, SLITRK5, ZNF385B, TBX18, CTNND2, NLGN1, MYRIP, KCNG3, BMP2, POU3F1, PTPRM, ATP8B1, SMG6, ZNF804A, HOXD4, NKX2-1, CYP24A1, SH3RF3, PTX3, KCTD12, ITPRIPL2, PHPT1, MACROH2A2, VEPH1, PDE3B,
SNTB1, HTR7, NR2E1, PLCL1, CXCL14, RETREG2, HSPA2, GAD2, HAS2, ISL2, ZFPM2, NEUROG1, TFAP2A, FOXG1, DRGX, FZD2, PLPP4, SHISA3, MEGF11, SORCS3, LRFN5, COCH, CDH8, DOCK10, HOXD12,
SFTPC, ELFN2, APLN, KCNQ5, NPAS3, ZIC5, ASTL, EBF2, LPAR3, GNAS, HAS3, SLC32A1, CALN1, IGDCC3, RASAL3, SLC43A1, MN1, BMI1, SEPTIN6, IRF5, CCNO, MAMLD1, RET, PRR16, IQSEC3,
LHX5, CABLES1, VWA2, EOMES, DLK1, PAX7, LTK, NRXN2, GABRA2, DRD5, ZDHHC14, FGF5, SLC41A2, LMX1A, CXCR4, TNFRSF11A, SCARF2, BHLHE41, MCIDAS, TLX2, EMX2, HLX, ADRB1, CYP26A1, PRR18,
MRAP2, PCDHA11, SLC24A2, CPNE7, MYORG, NRXN1, PCDHA1, SLC8A3, PRRX1, COL12A1, PCDHA9, HOXA9, HLA-DQB1, OXT, ADORA1, NCS1, WNT7B, NT5E, SMARCA2, MDGA1, CYP26B1, SYT6, COL4A2, LMO4, FOXL1,
FAM43B, OLIG2, KLHL31, POPDC3, CILP2, TLCD4, CLIC6, DIPK1C, SLC1A2, DLL1, PTPRU, CDH4, PPP1R1B, LMO2, CHRDL2, KIF26B, TFAP2E, DRD4, ELFN1, BICC1, NEFL, HTRA1, COL2A1, ADGRA2, RALGAPA1,
C1QL2, GPR25, KLF14, RTN4R, FOXB1, NOL4L, GDF7, PCDHAC2, WNT7A, FLI1, RGS10, B4GALNT1, FBN1, WNT8B, SATB1, GRID2, LHX4, SHROOM1, ZIC4, CACNB2, ST8SIA2, ATOH8, NOG, BCOR, MLLT3,
ONECUT3, PRDM13, VAX2, DLX3, OVOL1, PAX9, CNPPD1, NTRK1, SGPP1, COL27A1, BCAN, SIGLEC15, TBX20, NEUROD2, FRAT1, ADRA1D, PTPRT, PAX1, NPNT, PAX3, OPRD1, LIN7A, GSX2, RFTN1, ADAM12,
PHF24, PLPPR5, PLD5, SGK3, WNT3A, KCNS1, SAMD4A, MDGA2, CDK5R2, SEMA6A, HRK, PRDM6, PCDHA12, WNT6, KCNK12, FBXL8, PITPNM3, NR2F1, SHC3, SCARA3, CBLN1, SOX3, NBEA, SHH, CYP26C1,
HS3ST2, RIPK4, INSRR, CGAS, CDC50B, CDKN2C, IGF2, GPR88, HOXD1, FRMD4A, FREM2, FOXC2, PCDH1, OTUD7A, LYPD1, HOXC12, COL4A1, ASCL1, HTR1B, PLCB2, SLC6A2, VGLL2, PCDHA6, NEURL1B, PARP8,
C3orf70, TRPC3, KCNC4, SIX2, SKOR1, FAM53B, CLEC2L, BARHL2, NRP2, HS3ST3A1, FOXF1, PROK2, HOXA2, GATA4, RGS7BP, IRF2, BDNF, NFATC1, EVA1C, PRICKLE1, CACNA1E, GALNT3, NPAS2, KCNMA1, UNC5C,
MIXL1, TMEM54, GJB2, KBTBD13, CELSR2, RAP1GAP2, GAS1, ARX, SPEG, GNAI1, SOWAHA, FLRT2, CACNA1C, OVOL2, INSM1, GPR50, NPTX2, FEV, TMEM229A, DMRT2, PCDH7, DISC1, HOXD8, RIMS1, DTX1,
CDX2, MESP1, ZNF800, GPRIN1, MAML3, SLC16A2, JAG1, PDE10A, HR, FOXD2, HAPLN4, HOXB5, CHSY3, MSX2, IGF2BP2, DUSP15, HAND2, HOXC6, ENPP1, HOXA3, FOXF2, CAMK4, LONRF3, GFRA4, LTB4R2,
PPARG, RASEF, SPON1, TMEM163, SSBP2, ALX1, AFF2, PCDHA5, SEL1L3, WNT5A, GBX1, HOXA4, C1QTNF4, BARX1, ATXN1, LHX9, FSTL4, FCRLB, GRM6, PAX5, EN1, FOXE3, NEXN, LHFPL3, DLL4,
ZBTB7C, SLC6A4, GPR27, CDH11, GAB2, FBXL3, ARHGEF26, IGFBPL1, PTGR3, KCNJ4, GPR176, HLA-A, HTR6, CPEB2, BAZ1A, RYR1, C1QL1, DMRT3, NKX6-1, GPR101, SLC8A1, HAND1, PAQR9, DIO3, NCAN,
NKD1, NTRK2, BMPER, NKX3-2, PTGER4, TBX15, ADAMTS5, ZFHX4, LRP2, PITX1, ZNF536, HIVEP3, IRX2, RIPPLY2, CDH22, AJM1, S1PR5, ZFPM1, KLHL23, TSPAN18, CITED1, ADRA2C, NELL1, WNT9B, C1QL3,
DLGAP2, BMP1, TAL1, ST3GAL6, TBX1, SHOX2, PHOX2B, DMRTA1, RUNX2, RTN4RL1, CHST7, TP73, NIN, CCK, SLC4A4, DOCK8, KCNA1, PSD, OLIG3, AQP2, INHBB, FNDC5, HOXB9, CDHR2, CRTC3,
PXDC1, HMX3, SCRT1, SEPTIN4, NPR1, LBX1, CPEB3, HMGA2, JHY, SEMA5B, LRRFIP1, COMMD3, RAB3IP, ATOH1, RHBDL3, EVX1, PITX2, CDH6, POU4F1, ST6GAL2, EGR4, NTN1, HSF4, COLGALT2, OSBPL6,
CCDC3, APBA2, SKOR2, NCKAP5, GP1BB, CD24, TMEM132D, PCDHA2, PCDHA4, TDRD6, SSTR4, FOXO6, PROX1, SLC24A4, FAM78A, DUSP2, PCDH17, UBD, DPF3, MACIR, SLC26A4, FRZB, GLIS3, MAFA, EBF1,
GATA3, KCNK9, IRX1, EHBP1, IHH, HIVEP2, SYNDIG1, BCL11B, GJA3, ARHGAP31, OSMR, ALX4, HEYL, EPHA7, EN2, EPB41, SLC18A3, KLHL14, SOS2, HHIPL1, TMCC3, FIGN, CDK8, TBX4, LHX1,
NPR3, ENTREP2, LRRC7, PRKG1, GSG1L, FMNL1, PPP1R14C, FAM110D, MAF, SIM2, JPH3, HOXC9, VSTM4, KCNC2, LHX6, PLEKHG3, FBXO41, SMAD9, TRIL, GXYLT2, LARP1B, NPTX1, KCNA2, AMN, GAL3ST1,
FGF12, RGL1, UNCX, NXPH1, TMEM59L, INPP5A, EIF5, GPR150, ANKRD34B, SALL3, SEZ6L
